microRNA set: Signaling by FGFR3 point mutants in cancer
Species: Homo sapiens
Database: miEAA, miRPathDB Reactome mature

microRNAs (27):
- hsa-miR-6716-5p
- hsa-miR-143-3p
- hsa-miR-152-3p
- hsa-miR-543
- hsa-miR-218-1-3p
- hsa-miR-3143
- hsa-miR-206
- hsa-miR-126-3p
- hsa-miR-4789-3p
- hsa-miR-376c-3p
- hsa-miR-7109-3p
- hsa-miR-466
- hsa-miR-140-5p
- hsa-miR-429
- hsa-miR-302a-5p
- hsa-miR-622
- hsa-miR-448
- hsa-miR-503-5p
- hsa-miR-200c-3p
- hsa-miR-433-3p
- hsa-miR-483-3p
- hsa-miR-200b-3p
- hsa-miR-139-5p
- hsa-miR-4632-3p
- hsa-miR-4643
- hsa-miR-27a-3p
- hsa-miR-548b-3p
